Set: regulation of translational initiation (GO:0006446)
Species: Drosophila melanogaster
Database: FlyEnrichr library GO Biological Process 2018
Set type: genes annotated to a Gene Ontology biological process

Genes (16):
aub, bol, CG13124, DENR, eIF3a, eIF3b, eIF3d1, eIF3d2, eIF3j, MCTS1, mxt, Paip1, Polr2D, Polr2G, Tcs3, Thor
